Organism: Mus musculus
Source: DIANA-TarBase v9 (part 2 of 2)

Targets supported by RNA-Seq, continued:
Mrps16, Foxo4, Dnm1, Zfp316, Or8b53, Cda, Qpct, Hadh, Pctp, Dlx3, Inca1, Gng2, Pet100, Bhlhe41, Zfp85, Eci2, Selenok, Asns, Tmem276, Sap30, Nfkbil1, Slc22a17, Upk1a, Dvl1, Arvcf,
Cst3, Nqo1, Thap11, Ddit3, Rnft2, Slc7a3, Trim34b, Ptgs1, Snai1, Cracr2b, Dhrs11, Rbm11, Polr1has, Tbc1d10c, Egfl7, Bbc3, Catsper2, Osr1, Ccdc17, Thap3, Creb3, Tkfc, Vsig10, Dact1, C330018D20Rik,
Cbx4, Cox4i1, Coro7, Kcnq1, Vwa5a, Krtcap3, Rhog, Pde4a, Zfp612, Apol9a, Rhebl1, Egln2, Stat1, Ppp1r3f, Ube2h, Spint2, Ebag9, Mmp9, Gm20716, Aqp5, Fam171a2, Prss22, Gstm2, Wdr13, Pigyl,
Heg1, 1700003E16Rik, Fgf1, Lemd2, Chdh, Sqor, Mtss1, Il12rb1, Syngap1, Gpr146, Arhgef19, Efna3, 1700056E22Rik, Arhgap22, Smim22, Sdc2, Ca2, Nrm, Plxnd1, Marcksl1, Rps7, Mapk13, Dennd2b, Mms19, B4galt3,
Nfkbia, Fam43a, Rpl31, Rwdd2a, Slc5a5, Tcta, Miso1, Clcn2, Aamp, Uba52, Efs, Unc119, Tmed3, Gsto2, Plp1, Iqsec2, Magi1, Slc68a1, Cpe, Bmyc, Syt13, Caprin2, Pfkm, Ctsb, Atg9b,
Bbs5, Stk36, Atl1, Rpl37, Shfl, Derpc, Dock6, Tnni2, Mmd, Rabac1, Rab37, Top3b, Lrrfip2, Atp6v1f, Irgm2, Kiz, Hacl2, Alkbh7, Mpzl1, Rhpn1, Acp6, Lipa, Galt, Tmem8b, Sat1,
Stard3, Ahdc1, Myh14, Rpl32, Igsf9, Znrf1, Bloc1s3, Atp6v0e2, Prox2, Scly, Abhd4, Slc8a3, Fmnl3, Pdlim7, Tnip3, Slc25a19, Irf1, Lcmt1, Trappc6a, Ss18l2, Cdh3, Cdkl3, Wdr31, Jak3, Cyp2s1,
Hcfc1r1, Cdc37, Slc41a3, Ndufb11, Creb3l2, Decr1, Ano8, Ifi202b, Mapre3, Ier2, Plac1, Dennd2a, Tmem127, Parp11, Fgf17, Surf1, Gstt2, Pias4, Arap1, Npc2, Necap2, Il34, Rpl23, Atp5f1e, Abcc3,
Il17re, Ndufa2, Tcp11l2, Papss1, Dlgap1, Ankrd46, Ttll10, Atg13, Ccdc122, H2-K1, Sqstm1, Tmem42, Dxo, Adora1, Septin5, Gpt2, Rps14, Zfp414, Pccb, Pym1, Cux2, Casp6, Hyal3, Ccdc106, Mpv17,
Tmem38a, Gdi1, Sack1a, Pef1, 2810021J22Rik, Dlg4, Cfap43, Pld2, Gm21981, Hid1, Tnnt3, Arhgap45, Rbm43, Gli1, Ctsz, Col2a1, Arhgap18, Ppp3cc, Pex11g, Acaa1a, Capns1, Ifi27, Ap5z1, Coasy, Grina,
Sharpin, Adamts9, Ano9, Pdgfra, Dnai2, Pik3r2, Abtb1, Fdxr, Rnf185, Lamtor2, Bicdl2, Tmem134, Ifitm2, Gatd3a, Cited4, Dpp7, Iqck, Gab1, Dnajb4, Kirrel3, Npr2, Ccdc138, Csrp2, Ago4, Boc,
Rragd, Pde6d, Tmem102, Limk2, Clcn1, Mospd3, Gpr19, Dlg3, Adamtsl5, Bcl2l14, Slc37a4, Wdr45, Sox15, Tmem132a, Tmem260, Rgs10, Ripply1, Sdhc, Fut1, Psmb10, Zfand3, Ifi203, Sting1, Hddc3, Rps9,
Ppox, Gbp8, Cdc42ep1, Zfp949, Lmntd2, Tzmp1, Apobec1, Speg, Rcor2, Hbp1, Ivl, Creld1, Ndufb10, Rps18-ps5, Map3k5, Trim45, Pxmp4, Ak5, Cep19, Zbtb42, Ell3, Dnal4, Cd74, Gabarap, Eng,
Lifr, Arl16, Trappc9, Misp, Plxna3, Arid3a, Nqo2, Ripor3, Bnip1, Ubxn1, Prss12, Nfe2l1, Mgst2, Unc13d, Ifi207, Parp8, Bckdha, Ano10, Acadl, Mfsd11, Sec14l1, Trim8, Rbm12b1, Aplp1, Pabir1,
Sat2, Papln, Chd5, Aptx, Nrtn, Prom2, Atg16l2, Ttc38, Rpl36al, Ly6c1, Meak7, Rgs14, Fuz, Hpcal1, Ldb3, Atg12, Rbks, Cldn7, Proser3, Acacb, Vamp5, Stat3, Vps45, Rpl35, Acad11,
Zfp467, Isl2, Crb3, Hook2, Mettl25b, Mmp23, Fam117a, Pced1b, Gchfr, Crlf1, Ndufb7, AW146154, Itga1, Muc6, Cfb, Lgr6, Egfl8, Rad51c, Acbd6, Syne4, Hacl1, Cgrrf1, Cyp24a1, Fam241b, Parp3,
Oard1, Nit1, Nod1, Dcp1b, Me3, Nrbp2, Exd1, Pou6f1, Rad51b, Fhl2, Tbkbp1, Dand5, Slc37a2, Dnttip1, Satb1, Slc25a28, Psme3ip1, Stom, Sptbn2, Kcnh1, Tapbp, Ifnar1, Gm8797, Abhd3, Srek1ip1,
Glb1l, Rfx5, 4921536K21Rik, Fbxo24, Zbtb17, Ehmt2, Lancl1, Mfsd12, Ppargc1a, Lrrc45, Ttyh1, Ccdc57, Ifitm10, Stx6, Atat1, Mxra8, Ech1, Atf5, Prr13, Tfeb, Prdm9, Smim20, Tmem53, Fam32a, Herc6,
Aatk, Tmem240, Rhoc, Akr1b10, Dus4l, Sdhaf1, Slc25a35, Ermard, Ppp3ca, Urod, Dcaf5, Unc13a, Zfp839, Ankrd13d, Stard5, Scp2, Aldoc, Rfesd, Cyb561a3, Adamts7, Tspan17, Lmbr1l, Wdpcp, Mrpl30, Appl2,
Insl3, Gatd1, C1qtnf12, Irgm1, Fas, Omp, Cpne5, Aopep, Cplx2, Zfp273, Asb3, Ypel2, Dync2i2, Sec61g, Atp6v1g1, Hipk4, Aamdc, Lyrm4, Tmem161a, Jak2, Il3ra, Spp1, Tigd3, Crabp2, Arhgdib,
Nipal3, Iqcg, Krt15, Akr1b7, Tspan14, Ssc4d, Ctbs, Ucp1, Arrb2, Kif5c, Tada3, Ramp1, Echdc3, Adss1, Plscr4, Rspo3, Sbsn, Prkcg, Lrrc61, Robo1, Pfkfb4, Adap1, Abca7, Stradb, Rsph3b,
Arhgef37, Rpl5, Gpt, Manbal, Commd1, Nupr2, Agbl5, Serinc2, Ten1, Alg5, Rnaset2a, Nprl2, Nck2, Eva1b, Cebpzos, Mad2l2, Cwh43, Cntnap1, Cnnm2, Antxr1, Klhdc8a, Acd, Unc50, Arhgef10l, Fcsk,
Fam13a, Qsox1, Rhbdl3, Bin3, Rundc3a, Etfbkmt, Nudt9, H13, Dnhd1, Gimap9, Oaz2, Zbtb3, Aurkaip1, Zbtb7b, Msi1, Zfp787, Csn3, Bbs9, Gm57857, Aldh3a1, Olfm1, Cdk3, Ptdss2, Slc7a4, Dlx4,
Grn, Plekho2, Slc66a2, Lmo2, Sirt4, Rfk, Vwa1, Kctd1, Syngr3, Il18, Bex3, Hgsnat, Ascc1, Rnf122, Aldh1b1, Lrrc75b, Bahcc1, Coro6, Gabrp, Mal, Slc5a9, Osmr, Csad, Ephb3, Sptb,
Cpt1a, Lrrc75a, Fam131c, Enkur, Fkbp7, Ift52, Rpl10a, Eva1c, Faap20, Wwox, Rpgr, Spmip3, Rp1l1, Parm1, Pgls, Ptms, Ldb1, Ctsh, Pgm1, Ptpn18, Aqp1, Vdr, Ctsa, Arsa, Romo1,
Klra2, Zfp622, Sell, Klhl24, Rassf2, Mtg2, Ifi35, H2-T24, Ube2b, Tspyl4, Tmem219, Pla1a, Atraid, Zfp113, Gm28042, Tspyl2, Manba, Rpl12, Ypel3, Gm19345, Zfp983, Hdgfl2, Decr2, Cdc42ep4, Ifnar2,
Gpat3, Ift122, Zfpm1, Spry1, Lrrc51, Id1, Mboat2, Camta2, Peli2, Akap8l, Insig2, Lgmn, Pfn2, H2-Q5, Ifi205, Scara3, Rtkn, Trp63, Inhbb, Rpl18a, Ddt, Tmem176b, Ppp6r2, Eapp, Gabarapl1,
Strada, Mrpl24, Tgfbr3, Per1, Masp1, Pold4, Ubtd1, Kat8, Tctn1, Tmt1a, Pram1, Naglu, Klf2, Rdh9, Acp3, Sec62, Frs3, Tbc1d16, Klc4, Adra1b, Tnnt2, Mok, Tango2, Arrdc1, Slc37a1,
Dmpk, Socs2, C130074G19Rik, Zdhhc1, Slc1a4, Retreg2, Hint2, Bcl3, Rufy4, Krt19, Grtp1, Dpyd, Anxa6, Atp2b4, Blnk, Zfp213, Map7, Ptpdc1, Prrg2, C4b, Ddb2, Mib2, H2-T27, Rasa4, Rps24,
St3gal3, Trim30a, Tmem231, Phyh, Rnaseh2a, Zfp821, Rhob, Foxd2, Rbp1, Ank1, Snx32, H2-Q10, Dpcd, Lypd3, Adh1, Prdm11, Col18a1, Slc12a9, Tab1, Foxq1, Trabd2b, Prune1, Rplp1, Adam1a, Naga,
Ribc1, Gigyf1, Gm42715, Gpank1, Tekt2, Rmp24, Usp35, Nr1h3, Cln8, Atp6v0c, Alg12, Ppm1m, Rgn, Thnsl2, Gamt, Dnah14, Ca7, Tcam1, Hoxa5, Gckr, Mpv17l2, Dynlrb1, Tbc1d8, Lipe, Pcgf2,
Polr2i, Fcgrt, Sirt3, Zfp60, Slc35d2, Cacnb1, Ptgr2, Ik, Osgin1, Gbp4, Bmal1, Amz1, Cmc4, Dcaf4, Nat8f1, Pacsin3, Glipr2, Slc45a4, Gm27029, Yif1b, Nr1d1, Ndfip1, Amigo2, Rfxank, Cnbd2,
Tmc4, Srr, Tmem107, Acadvl, Kdm6b, Trappc1, Snapin, Itgb2, Fermt3, Gm49320, Gnpda1, Lck, Etfb, Fignl2, Ccdc9, Zfand5, Rab17, Sla2, Ndufs4, S100a14, Nt5m, Fars2, H2-T10, Pgap2, Rsad2,
Arhgap9, Jmjd8, Ccdc51, Ap3m2, Aldh1a1, Pitpnc1, Ntan1, Stk25, Thbs3, Bst1, Bfar, Wfdc2, Rbm5, Cotl1, Rac3, Sra1, Rad52, Cd68, Tcaf1, Suox, Crebl2, Ezh1, Spata7, Nicn1, Rilp,
Kcnh3, Maf, Gstt3, Cyth1, Acot6, Tph2, Ostf1, Hmg20b, Ecm1, Ripor1, Notch4, Nub1, Pmepa1, Gprc5b, Cirsr, Dmac2, B3gat3, Tns1, Bcl2l12, Gm53012, Hsd17b11, Spock2, Jkamp, Zbtb8b, Trp53inp1,
Tsc22d3, Aifm3, Itgb3, Trp53, Mrpl14, Arsg, Tmem37, Eps8l1, Cbarp, Hepacam, Snx21, Trim30d, Sp100, Npm2, Uggt2, Gtpbp2, Pik3ap1, Slc22a23, Zfp14, Krt42, Epb41l4b, Tmem25, Ttll5, Rft1, Wnk4,
Stmp1, Rnf5, Tap1, Erlec1, Rom1, Dop1b, Lbp, Nbr1, Tspan9, Rps3a1, B9d2, Cdk18, Reck, Shf, Cox5b, Adprs, Cdc42ep2, Hdac5, Trerf1, Cyp2j6, Tbca, Spata13, Trim41, Plcxd1, Padi2,
Prss36, Ikzf2, Edn2, Rgs11, Alyref2, Mrpl23, Rps15, Klhdc1, Adck5, Nudt7, Rida, Ntf5, Zfp239, Tamalin, H2ac19, Atox1, Mindy1, Wdsub1, Med31, Slc7a11, Klhdc8b, Stard10, Abhd8, Clta, Ogfod2,
A630001G21Rik, Fbxl9, Rp9, Marchf9, Zbtb18, Ndufv3, Trpm3, Soat2, Tmem19, Iigp1, Fbxo2, Caps2, Gtf2f1, Ccdc157, Bloc1s1, Gipc2, Arhgef15, Fam131a, Wdr19, Hoxa9, Tlr1, Bco2, Usf1, Tmem95, Rab34,
Caml, Unk, Tmem125, Edem2, Mterf4, Morn2, Tmem51, Tbx6, Aire, Bloc1s2, Aifm2, Ift57, Ly6g2, Gja4, Yju2b, Oas2, Cd40, Ptgr1, Ackr3, Rps15a, Akna, Dalrd3, Nbl1, Slfn2, Cars1,
Gng5, Gpx4, Mvp, Ldhd, Stub1, Cradd, Ifi209, Tnr, Fuca1, Tmem141, Ccl5, Sec22a, Pls1, Naaa, Igbp1, Angpt2, Bcl2l11, Sertad3, Abhd14a, Stbd1, Khk, Gbp7, Serpinb8, Stx5a, Myl6b,
Os9, Rpl24, Grb14, Mettl26, Mcee, Oas1g, Sod1, Wnt9a, Cyp21a1, Nudt22, Efna1, Ubald2, Cstdc2, Ets2, Hormad2, Ghdc, Lekr1, Gm20683, Cxxc5, Cutal, Kif26a, Bet1l, Mcam, Dpysl5, Grhpr,
Hoxa3, Prkcd, Tmco6, Slc15a2, Rpl27a, Tor3a, Vkorc1, Pink1, Grin3b, Pacrg, Col1a1, Psg17, Yipf2, Arrdc2, H1f0, Sugt1, Id4, Armc2, Urah, Copg2, Mif4gd, Rps23, Mta3, Mob3b, Lrg1,
Smpd1, Cfap74, Camk2n2, Stap2, Ajm1, Zfp61, Rpl18, Abcc10, Tmem44, H2-T22, Osbpl2, Pdzd4, Lsp1, Bdkrb1, St3gal6, Sorbs3, Mall, Dsc2, Nsa2, Prpf40b, Agbl3, Nudt18, Zfp523, Zcwpw1, Dyrk1b,
Apoe, Zfp607b, Ctps2, Ptpn7, Cox6a1, Nlrx1, Pla2g15, Gaa, Phf21a, Trmt9b, Nadsyn1, Ifit3b, Plekhf1, Lzts2, Pde2a, Spred3, Saxo4, Notum, Plekhm2, Cttn, Faah, Mrpl58, Slc39a4, Mmp11, Dcaf8,
Mpdu1, Rhbdf2, Bend5, Kcnn1, Ergic3, Spata6, 1110059G10Rik, Tmem35b, Ptov1, Rps16, Nfe2l3, Dok4, Nudt6, Dnajb2, Alpl, Mef2b, Hexim1, Slc31a2, Arf5, Cyp4v3, Hmgcl, Dlgap4, Zfp112, Uros, Cacng4,
Nradd, Mien1, Snx33, Crybb3, Pja1, Ybx2, Tpk1, Clmn, Slc8b1, S100a8, F8a, Plppr2, Tmem140, Muc1, Zfp82, Paqr4, Zfp647, Ssc5d, Oxld1, Josd2, Ggh, Stx4a, Prxl2a, Gsdmd, Psenen,
Cuedc2, Rara, Rpl27, Tnfrsf19, Stx11, Rps27, Chmp6, Wbp2, Map2k5, Rps6, Shisa5, Mgarp, Mcoln1, M1ap, Hdac11, Zbtb48, Ccs, Trmt112, Il4ra, Mafa, Gnaz, Zfp2, Pou2f2, Mdfi, Rps10,
Ppil2, Pkp3, Siva1, Jup, Niban1, Inmt, Ube2ql1, Fam98c, Pias3, Tpra1, Gucy2g, Por, Zc3h12a, Sp110, Bbs1, Smim8, Zmat1, Coa8, Tmem176a, Frg2f1, Arl6ip5, Slirp, Il23a, Lrriq3, Txlnb,
S100a1, Slc40a1, Phlda3, C3, Tnxb, Sdsl, Tspan1, Msx3, Usp3, Gripap1, Pdgfc, Grcc10, H2-Ab1, Wnt10a, Tmtc2, Bkgd, Bnip3l, Whr1, Trpm4, Glb1, Stac3, Sema3b, Apol8, Izumo4, Sem1,
Rpp21, Tax1bp3, BC004004, Flt3l, Rpl9, Grb7, Epn2, Fhod3, Gdpd1, Slfn4, Syt11, Styxl2, Nudt14, Rpl22l1, Man2c1, Borcs7, Rnf215, C130050O18Rik, Selenop, Ube2r2, Tpgs1, Sack1f, Marchf3, Zfp277, Ypel1,
Pfdn5, Cyba, Btg4, Camk4, Cope, C1qtnf6, Gadd45g, Meis3, Arhgap42, Adgre5, Gm28551, Cemip, Pex26, Prex1, Rnf214, Slc46a1, Cyp26b1, Smpd5, Fry, Adra2a, Uqcc5, Slc25a29, Sytl1, Tmem14a, Nphp1,
Zfp444, Cabp1, Aspa, Prkcz, Gm49339, Dmac2l, Spata1, Cd47, Fra10ac1, Ccdc107, Dynlt1c, Susd4, Pxmp2, P3h3, Zfand2b, Ndufs2, Daxx, Scube3, Pigx, Fth1, Klhl33, Synpo, Pheta1, Ttll1, Slc22a29,
Bscl2, Rps8, Narf, Pnpo, Shisa2, Guca1a, Lrrc27, Mpnd, Inf2, Lynx1, Hspb6, Ccng2, Gstz1, Smpd2, Ccni, Wnt10b, Nudt8, Perm1, Pam16, Map4k2, Bmf, Stx7, Spn, Lmo4, Glis1,
Lgals8, Slc4a3, Psd3, Kazald1, Btg1, Col11a2, Zscan21, Hsbp1, Eif3k, Tafazzin, Rplp2, Chi3l1, Stat5a, Acaa1b, Abcd1, Jmjd7, Tnfsfm13, Gm20605, Kdm4a, Vps25, Zer1, Rnf135, Sema4f, Rps26, Pcmtd2,
Anapc16, Vps37d, Cd1d1, Ppp1r9b, Dqx1, Efr3b, Tmem216, Psme2b, Cnppd1, Psap, Tcf7, Sag, Armc3, Capg, Btbd2, Scx, Glod4, Eid2b, Zfp30, Purg, Nabp2, Asb2, Ldaf1, Cfp, Snrnp27,
Sap30l, Bin1, Trpm6, Ntn4, Anks3, Esrra, Ano4, Smim29, Steap4, Lca5l, Prpf6, Arl4d, Pdlim2, Cacfd1, Fxyd3, Scd4, Oas3, Abca1, Letm2, Glmp, Cfh, Ociad2, Phldb3, Prkch, Zfp811,
Slc27a1, Ankrd24, Ctsd, Epm2a, Necab3, Rab27b, Pgghg, Mapt, Iftap, Prdx5, Sod3, Trim7, Acvrl1, Tmem160, Mtarc2, Scnn1a, Stra6, Zfp773, Endov, Abhd14b, Krt18, Zdhhc4, Txndc12, Hmces, Mcub,
Slc38a6, Tsr3, Lmo1, Adissp, Atp2c2, Ift172, Bcl9l, Ppcdc, Selenow, Pycr1, mt-Nd3, Gm42669, Ahr, Rorc, Nr1h2, Eif1, Cbr1, Ifitm3, Bbln, Mtus1, Pex6, Ankrd22, Fbxo25, Dnase1l1, Ovol2,
Fgf2, Morn1, Tmem116, Dcaf6, Plin2, Ppfia3, Parp14, Galc, Ermardl2, Gm50388, Mark4, Flot1, Acsl6, Megf6, Dnal1, Mtmr11, Pcbd2, Tmem40, Raet1e, Ttc5, Rpl38, Cul7, Pgf, Rpl36, Abhd18,
Rps27a, Cspg5, Zfp954, Camk1d, Sptbn5, Tpd52l1, Scpep1, Tmem208, Nlrp10, Mgat4b, Pde4c, Dcxr, Tspo, Mmp13, Smap2, Pex39, Cuta, Mettl21a, Ebpl, Cfap210, Gm5624, Zfp580, Hoxa13, Mob3c, Rps18-ps6,
Rpl10, Slc27a3, Sh3bp1, Hilpda, Tlr6, Gnb5, Casp1, Abhd11, Ypel5, Fut2, Tubg2, Mgat3, Kif9, Smg6, Cd151, Rnf167, Mab21l3, Tnk1, Ropn1l, Fam3a, Tc2n, Dtx4, Trappc12, Rhou, Emc9,
Esd, Tgtp1, Itgb5, Arhgef2, Padi3, Lrrn4cl, Cuedc1, Lrfn1, Cd38, Arl3, Tsga10, Zfp175, Shisa7, Tmub2, Epor, Slc38a7, Adgrb2, Mks1, Tpcn1, Ppp2r5b, Bmp7, Fut2b, Npdc1, Abcb9, AI467606,
Arl2, Slc25a47, Neu1, Mtln, Rbm42, H2-Q4, Ccr7, Ccdc126, Nmnat3, Slc17a5, Spint1, Mamstr, Ggt7, Sfxn3, Zfp358, Kif3a, Samsn1, Mapk7, Timmdc1, Hspa2, Zkscan14, Crebrf, Rsph3a, Matcap2, Tmem223,
Crybg2, Rhbdl1, Cdk5rap3, Acad10, Ptp4a3, Malsu1, Sars1, Ndrg4, Atp6v1d, Ssbp3, Gpnmb, Ciz1, Mettl27, Optn, Tnip2, Timm17b, Gpr162, Ftl1-ps2, Pnck, Il11, Vipr1, Mxi1, Col6a1, Afmid, Ppp1r14c,
Ptges3l, Oas1a, Zfyve21, Drap1, Niban3, Vasn, Nol4l, Nek3, Gm49396, Rnf130, Zfp40, Fahd1, Use1, Tspyl1, Efna2, Rpl23a, Scnm1, Kctd21, Rbck1, Dnajc4, Rasgef1a, Rpl22, Gsdme, Il6ra, Gm5148,
Ccdc136, Whamm, Btg2, Smad6, Celf5, Txndc16, Snapc2, Selenom, Vegfa, Hmga1b, Ufl1, Epcam, Slc14a1, Mctp1, Bcas3, Eif2d, Ap5s1, Rtp4, Nprl3, Abcd4, Zfyve27, Ccdc150, Scarb2, Phyhd1, Vhl,
Frg1, Prss16, Ccdc24, Drc10, Serhl, Yipf4, Fut8, Lyplal1, Cacnb3, B3gnt7, Zc2hc1c, Maml3, Rap1gap, Naca, Cage1, Tcea3, Syngr1, Ptprv, Arsk, 9430015G10Rik, Tifa, Cd274, Cmtm8, Tent5a, Fbxo10,
Rpl15, Eif3e, Nlrc5, Nat9, Mamdc2, Tmc6, Fgfbp3, Blvrb, Commd5, Cant1, Nsmf, Mc3r, Rpl35a, Ggn, Mknk2, Hes7, Hsf2bp, Bphl, Oasl1, Mrnip, Neurl3, Xaf1, Slc49a4, Gm9732, Sdhaf3,
Uap1l1, Nudt16l1, Acad12, Eif2b2, Cdo1, Apbb1, Prx, 2310009B15Rik, Cstad, Ssbp4, Cnp, Pitpnm3, Ccdc62, Trp53inp2, Nfatc4, Gbp6, Zfand1, Spata2l, Rilpl1, Ip6k2, Klhl26, Gtpbp6, Amn1, Mrc2, Ndufb9,
S100a3, Tmem86b, Sap25, St6galnac2, Cilp2, Coa4, Cdk5r2, Tnfsf10, Fbxl6, F11r, Mzt2, Cby1, Nrep, Cfap300, Eef2kmt, Ifi30, Plbd2, Calcoco1, Tcea2, Rnf152, Chac1, Coq9, Tcirg1, C1rl, Acot8,
2510002D24Rik, Afap1l2, Cyp7b1, Cdh10, Lgals3, Ift70b, Slc38a9, Scamp1, Serpine2, Cysrt1, Hr, Ctxn1, Abcg1, Esyt3, Vps9d1, Kyat1, Babam1, Sord, Efcab3, Gm42688, Dmap1, Gpcpd1, Cyp2c55, Il33, Tm7sf3,
Rpl26, Adgrg1, Aldh2, Mx1, Polr3gl, Tpm2, Aim2, Otub2, Mypop, Egln3, Lipc, Arhgap6, Sbk3, Rem2, Nectin2, Arrdc3, Vps72, Dio2, Mlycd, Hebp1, Copz2, Birc2, Nudt17, Rps21, Cstb,
Ca9, Nherf2, Itprid1, Arhgap33, Raet1d, Oscp1, Ogfod3, Mertk, Dtx3, Them4, Cpxm1, Snx24, Artn, Zbtb4, Mndal, Insl6, Ift81, Xpa, Zkscan7, Kin, Ralgps1, Tmod4, Casp12, Tm2d2, Cyp4f13,
Fcho1, Elmo3, Kxd1, Fgfrl1, Tcf7l1, Hsdl2, Cadm4, Plxnb3, H2-Q1, Foxl1, Tead2, Glt8d1, Naa80, Gm43302, Slc26a11, Rnd2, Fbxw4, Tex264, Cblc, Fggy, Zmat5, Sapcd1, Npff, Rhd, Adamts4,
Pex7, Fbln5, Saraf, Ca15, Bbs4, Echdc2, Ntn1, Per3, Rab7b, Tmem86a, Slc25a53, Spef1, Aspscr1, Cryl1, Ndufa6, Rrad, Vrk3, Ngrn, Man1c1, Gm2a, Paxx, Rhov, Cldn9, Ptges, mt-Co2,
Ecscr, Slpi, Ak1, Fetub, Zfand6, Snap47, Sec11a, Camta1, Zfp1, Fbxo32, Hoxa2, Dgka, Ltbp2, Rasl10a, Ccrl2, Dhrs3, Ccn5, Creb3l4, Aup1, Ap3s1, Kiss1r, Asap3, Fbxl21, Slc67a2, Morn4,
Hexa, Fam162a, Tmem50a, Rab6b, Amt, Yipf3, Mr1, Pltp, Ubl5, Klk8, Spacdr, Adhfe1, Mgll, Lsm10, Sphk1, Pdgfa, Phospho1, Map3k13, Etfrf1, Serpinb6a, Cryz, Ssh3, Nckap5l, Cyb5r1, Pafah1b3,
Sema4c, Tmem230, Fbxw9, Loxl3, Dctn3, Wdtc1, Apol9b, Uba7, Nfkbie, Zfp94, Lrpap1, Scand1, Cck, Col4a6, Ubl7, Mob2, Acox2, Adgra1, Sgsm2, Acp5, Gga1, Nfia, Mettl23, Tnfrsf11a, Cln6,
Naxd, Smim19, Mterf2, Isg20, Cox20, Ddit4, Tpmt, Miip, Arhgef16, Saysd1

Targets supported by RNA-Seq, qCLASH (2):
- Hsd17b10 (hydroxysteroid (17-beta) dehydrogenase 10)
- Prmt2ip (PRMT2 interacting protein)

Targets supported by qCLASH (22):
- Cherp (calcium homeostasis endoplasmic reticulum protein)
- Fstl1 (follistatin-like 1)
- Hnrnpa2b1 (heterogeneous nuclear ribonucleoprotein A2/B1)
- Rapgef6 (Rap guanine nucleotide exchange factor (GEF) 6)
- Kif2a (kinesin family member 2A)
- Vezf1 (vascular endothelial zinc finger 1)
- Cdk13 (cyclin dependent kinase 13)
- Aak1 (AP2 associated kinase 1)
- Qser1 (glutamine and serine rich 1)
- Arid2 (AT-rich interaction domain 2)
- Fnbp4 (formin binding protein 4)
- Atad5 (ATPase family, AAA domain containing 5)
- Mat2b (methionine adenosyltransferase 2 non-catalytic beta subunit methionine)
- Ep300 (E1A binding protein p300)
- Foxo1 (forkhead box O1)
- Atf4 (activating transcription factor 4)
- Srebf1 (sterol regulatory element binding transcription factor 1)
- Brms1l (breast cancer metastasis-suppressor 1-like)
- Nusap1 (nucleolar and spindle associated protein 1)
- Larp4 (La ribonucleoprotein 4)
- Wasl (WASP like actin nucleation promoting factor)
- Dmac1 (distal membrane arm assembly complex 1)

microRNA: mmu-miR-28a-3p
